heart trabecula morphogenesis
Danio rerio, ZFIN single-gene phenotypes, by affected structure or process

The process of shaping a trabecula in the heart. A trabecula is a small, often microscopic, tissue element in the form of a small beam, strut or rod, which generally has a mechanical function. Trabecula are usually but not necessarily, composed of dense collagenous tissue.

Identifier: GO:0061384
Parent terms: is a trabecula morphogenesis
Child terms with annotated genes: ventricular trabecula myocardium morphogenesis (2); heart trabecula formation (6)
Aspect: biological process

Genes whose perturbation gives this phenotype (1):
- smyd4 (SET and MYND domain containing 4): (disrupted) smyd4<zf3020/zf3020>; zf2036Tg ZDB-PUB-180816-16

Further genes annotated to more specific terms (8):
- adgrg6 (adhesion G protein-coupled receptor G6)
- erbb2 (erb-b2 receptor tyrosine kinase 2)
- maml3 (mastermind-like transcriptional coactivator 3)
- npnta (nephronectin a)
- nrg2a (neuregulin 2a)
- rbx1 (ring-box 1, E3 ubiquitin protein ligase)
- snai1b (snail family zinc finger 1b)
- wwtr1 (WW domain containing transcription regulator 1)
